Organism: Homo sapiens
Source: Enrichr library GTEx Tissues V8 2023
Set type: genes expressed above or below average in a tissue or tissue sample
Resource: https://gtexportal.org/home/

Up-regulated or higher (69):
AEBP1, ANTXR1, ARL4AP5, ART4, ASPN, ATP10A, BGN, CCDC3, CFH, CMKLR1, COL21A1, COL4A4, COXFA4L2, CPXM2, CRIP1, ECM2, EFEMP1, FBLIM1, FMOD, FOXC2, FOXS1, FRK, HAPLN1, HAUS7, HEYL,
ID4, IGFBP2, IGFBP7, ITGA10, ITGA8, IZUMO1R, JAG1, KALRN, KCNA5, KCNT2, LGR6, LRRC17, LTBP1, LTBP2, MAP3K7CL, MEGF6, MFGE8, MGP, MMP23B, MSC, MTHFD1L, MYO1D, NTF3, NTRK3, OGN,
OMD, P4HA3, PDGFA, PLA2G5, PLAC9, PPP1R14A, PRKG1, PTGIS, SCARF2, ST6GAL2, SUGCT, SULF1, TBX18, TBX2, TGM2, THBS2, TIMP1, TNFRSF11B, VCAN

Gene set: Artery - Coronary Male 60-69
